# regulation of cold-induced thermogenesis

Organism: Homo sapiens
Source: Gene Ontology annotations
Aspect: biological process
Evidence codes: IEA electronic annotation; ISS sequence or structural similarity

Any process that modulates the frequency, rate or extent of cold-induced thermogenesis.

Genes annotated directly (2):
- SLC25A44 (solute carrier family 25 member 44): involved in, ISS; IEA
- PWWP2B (PWWP domain containing 2B): involved in, ISS; IEA

Further genes annotated to more specific terms (150):
- GHRL (ghrelin and obestatin prepropeptide)
- THRA (thyroid hormone receptor alpha)
- TLR4 (toll like receptor 4)
- KDM6B (lysine demethylase 6B)
- PRKAB1 (protein kinase AMP-activated non-catalytic subunit beta 1)
- IL4 (interleukin 4)
- IL13 (interleukin 13)
- DOCK7 (dedicator of cytokinesis 7)
- PRKAB2 (protein kinase AMP-activated non-catalytic subunit beta 2)
- GJA1 (gap junction protein alpha 1)
- PDGFC (platelet derived growth factor C)
- JAK2 (Janus kinase 2)
- HOXC10 (homeobox C10)
- HCRT (hypocretin neuropeptide precursor)
- MFN2 (mitofusin 2)
- IP6K1 (inositol hexakisphosphate kinase 1)
- LPIN1 (lipin 1)
- ESRRG (estrogen related receptor gamma)
- LCN2 (lipocalin 2)
- EPAS1 (endothelial PAS domain protein 1)
- ADIPOQ (adiponectin, C1Q and collagen domain containing)
- TRPV2 (transient receptor potential cation channel subfamily V member 2)
- ADIPOR2 (adiponectin receptor 2)
- SYK (spleen associated tyrosine kinase)
- TSHR (thyroid stimulating hormone receptor)
- VEGFA (vascular endothelial growth factor A)
- NPR3 (natriuretic peptide receptor 3)
- KDM1A (lysine demethylase 1A)
- LEP (leptin)
- CEBPB (CCAAT enhancer binding protein beta)
- ZNF516 (zinc finger protein 516)
- DECR1 (2,4-dienoyl-CoA reductase 1)
- NOTCH1 (notch receptor 1)
- ARRDC3 (arrestin domain containing 3)
- CCR2 (C-C motif chemokine receptor 2)
- SLN (sarcolipin)
- IRF4 (interferon regulatory factor 4)
- PER2 (period circadian regulator 2)
- HSF1 (heat shock transcription factor 1)
- ATF4 (activating transcription factor 4)
- PLCL2 (phospholipase C like 2)
- IL18 (interleukin 18)
- TFE3 (transcription factor binding to IGHM enhancer 3)
- NR1H2 (nuclear receptor subfamily 1 group H member 2)
- ADCYAP1 (adenylate cyclase activating polypeptide 1)
- LEPR (leptin receptor)
- TLE3 (TLE family member 3, transcriptional corepressor)
- BSCL2 (BSCL2 lipid droplet biogenesis associated, seipin)
- EHMT1 (euchromatic histone lysine methyltransferase 1)
- IL18R1 (interleukin 18 receptor 1)
- NOVA2 (NOVA alternative splicing regulator 2)
- PPARGC1B (PPARG coactivator 1 beta)
- IGF1R (insulin like growth factor 1 receptor)
- PLAC8 (placenta associated 8)
- IL15 (interleukin 15)
- ZBTB7B (zinc finger and BTB domain containing 7B)
- PTH2R (parathyroid hormone 2 receptor)
- ALMS1 (ALMS1 centrosome and basal body associated protein)
- RB1 (RB transcriptional corepressor 1)
- NRDC (nardilysin convertase)
- PRDM16 (PR/SET domain 16)
- ALPL (alkaline phosphatase, biomineralization associated)
- ZNF423 (zinc finger protein 423)
- PRLR (prolactin receptor)
- CPT2 (carnitine palmitoyltransferase 2)
- ELOVL3 (ELOVL fatty acid elongase 3)
- PGAM5 (PGAM family member 5, mitochondrial serine/threonine protein phosphatase)
- IL4R (interleukin 4 receptor)
- SFXN5 (sideroflexin 5)
- CXCR4 (C-X-C motif chemokine receptor 4)
- MFAP2 (microfibril associated protein 2)
- ADRB1 (adrenoceptor beta 1)
- NOVA1 (NOVA alternative splicing regulator 1)
- TRPM8 (transient receptor potential cation channel subfamily M member 8)
- UCP2 (uncoupling protein 2)
- FGF21 (fibroblast growth factor 21)
- LNPEP (leucyl and cystinyl aminopeptidase)
- STAT6 (signal transducer and activator of transcription 6)
- FH (fumarate hydratase)
- DBH (dopamine beta-hydroxylase)
- KSR2 (kinase suppressor of ras 2)
- UCP1 (uncoupling protein 1)
- KDM3A (lysine demethylase 3A)
- ADRB3 (adrenoceptor beta 3)
- ACADL (acyl-CoA dehydrogenase long chain)
- OXTR (oxytocin receptor)
- FOXC2 (forkhead box C2)
- ACOT11 (acyl-CoA thioesterase 11)
- CMKLR1 (chemerin chemokine-like receptor 1)
- ID1 (inhibitor of DNA binding 1)
- APPL2 (adaptor protein, phosphotyrosine interacting with PH domain and leucine zipper 2)
- UCP3 (uncoupling protein 3)
- APC (APC regulator of Wnt signaling pathway)
- ADRB2 (adrenoceptor beta 2)
- DYNC1H1 (dynein cytoplasmic 1 heavy chain 1)
- PPARGC1A (PPARG coactivator 1 alpha)
- ACTN3 (actinin alpha 3)
- LGR4 (leucine rich repeat containing G protein-coupled receptor 4)
- G0S2 (G0/G1 switch 2)
- ADAM17 (ADAM metallopeptidase domain 17)
- GADD45G (growth arrest and DNA damage inducible gamma)
- FFAR4 (free fatty acid receptor 4)
- NR1D1 (nuclear receptor subfamily 1 group D member 1)
- RBPJ (recombination signal binding protein for immunoglobulin kappa J region)
- GRB10 (growth factor receptor bound protein 10)
- QKI (QKI, KH domain containing RNA binding)
- WNT10B (Wnt family member 10B)
- CD36 (CD36 molecule (CD36 blood group))
- DIO2 (iodothyronine deiodinase 2)
- ACSL1 (acyl-CoA synthetase long chain family member 1)
- FABP4 (fatty acid binding protein 4)
- GPR3 (G protein-coupled receptor 3)
- BMAL1 (basic helix-loop-helix ARNT like 1)
- FABP5 (fatty acid binding protein 5)
- PEMT (phosphatidylethanolamine N-methyltransferase)
- PHOX2B (paired like homeobox 2B)
- GNAS (GNAS complex locus)
- ADIPOR1 (adiponectin receptor 1)
- FLCN (folliculin)
- NR1H3 (nuclear receptor subfamily 1 group H member 3)
- OXT (oxytocin/neurophysin I prepropeptide)
- CAV1 (caveolin 1)
- STK11 (serine/threonine kinase 11)
- ACOT13 (acyl-CoA thioesterase 13)
- LETMD1 (LETM1 domain containing 1)
- OGT (O-linked N-acetylglucosamine (GlcNAc) transferase)
- RHEB (Ras homolog, mTORC1 binding)
- ADAMTS5 (ADAM metallopeptidase with thrombospondin type 1 motif 5)
- ACVR2B (activin A receptor type 2B)
- ACHE (acetylcholinesterase (Yt blood group))
- EBF2 (EBF transcription factor 2)
- SMARCA4 (SWI/SNF related BAF chromatin remodeling complex subunit ATPase 4)
- YBX2 (Y-box binding protein 2)
- PLCL1 (phospholipase C like 1 (inactive))
- PCTP (phosphatidylcholine transfer protein)
- HDAC3 (histone deacetylase 3)
- SIRT6 (sirtuin 6)
- SCD (stearoyl-CoA desaturase)
- HADH (hydroxyacyl-CoA dehydrogenase)
- GATM (glycine amidinotransferase)
- ELOVL6 (ELOVL fatty acid elongase 6)
- CNOT3 (CCR4-NOT transcription complex subunit 3)
- ABHD6 (abhydrolase domain containing 6, acylglycerol lipase)
- OVOL2 (ovo like zinc finger 2)
- ALDH1A1 (aldehyde dehydrogenase 1 family member A1)
- DDIT3 (DNA damage inducible transcript 3)
- CIDEA (cell death inducing DFFA like effector a)
- LAMA4 (laminin subunit alpha 4)
- OMA1 (OMA1 zinc metallopeptidase)
- MAP2K6 (mitogen-activated protein kinase kinase 6)

Identifier: GO:0120161
Parent terms: is a regulation of multicellular organismal process
Regulates: regulates cold-induced thermogenesis
Child terms with annotated genes: positive regulation of cold-induced thermogenesis (104); negative regulation of cold-induced thermogenesis (48)
